Organism: Homo sapiens
Source: Human Protein Atlas

Genes (4):
KCNH2, KCNJ2, KCNQ1, SLC4A3

Gene class: Short QT syndrome
